Organism: Mus musculus
Source: miEAA, miRTarBase mature

microRNAs (3):
mmu-miR-9-5p, mmu-miR-703, mmu-miR-3471

microRNA set: Ptcd1
